Set: Ligand-gated Channel Activity (GO:0022834)
Species: Homo sapiens
Database: Enrichr library GO Molecular Function 2026
Set type: genes annotated to a Gene Ontology molecular function
Resource: http://www.geneontology.org/

Genes (17):
GRIN1, P2RX5, CHRNA5, BEST1, CHRNB2, KCNK1, CHRNB1, CNGB1, ANXA6, CHRNA3, CHRNB4, ZACN, KCNK2, P2RX2, CNGA3, CHRNA4, GABRB1
